peptidyl-lysine modification
Homo sapiens, Harmonizome dataset GO Biological Process Annotations 2023

The modification of peptidyl-lysine. (Gene Ontology, GO_0018205)

Link: http://amigo.geneontology.org/amigo/term/GO_0018205
Set type: biological process
Association: gene-biological process associations from curated gene annotations
Measurement: association by literature curation

Genes (95):
- RNF212 (ring finger protein 212)
- BCL11A (BCL11 transcription factor A)
- ZBED1 (zinc finger BED-type containing 1)
- SMC6 (structural maintenance of chromosomes 6)
- NDUFAB1 (NADH:ubiquinone oxidoreductase subunit AB1)
- SLF1 (SMC5/6 complex localization factor 1)
- TRPM4 (transient receptor potential cation channel subfamily M member 4)
- LOX (lysyl oxidase)
- ESCO1 (establishment of sister chromatid cohesion N-acetyltransferase 1)
- ETFBKMT (electron transfer flavoprotein subunit beta lysine methyltransferase)
- ZMIZ1 (zinc finger MIZ-type containing 1)
- VIPAS39 (VPS33B interacting protein, apical-basolateral polarity regulator, spe-39 homolog)
- PIAS2 (protein inhibitor of activated STAT 2)
- TOPORS (TOP1 binding arginine/serine rich protein, E3 ubiquitin ligase)
- RANGAP1 (Ran GTPase activating protein 1)
- ZNF451 (zinc finger protein 451)
- HINT1 (histidine triad nucleotide binding protein 1)
- PIAS4 (protein inhibitor of activated STAT 4)
- RANBP2 (RAN binding protein 2)
- NSMCE2 (NSE2 SUMO ligase component of SMC5/6 complex)
- METTL21C (methyltransferase 21C, AARS1 lysine)
- SLF2 (SMC5/6 complex localization factor 2)
- SIRT2 (sirtuin 2)
- USPL1 (ubiquitin specific peptidase like 1)
- LIPT2 (lipoyl(octanoyl) transferase 2)
- ATPSCKMT (ATP synthase c subunit lysine N-methyltransferase)
- EID3 (EP300 interacting inhibitor of differentiation 3)
- EEF1AKMT2 (EEF1A lysine methyltransferase 2)
- SENP3 (SUMO specific peptidase 3)
- PIAS1 (protein inhibitor of activated STAT 1)
- SENP1 (SUMO specific peptidase 1)
- LOXL3 (lysyl oxidase like 3)
- HDAC4 (histone deacetylase 4)
- SENP6 (SUMO specific peptidase 6)
- SIRT3 (sirtuin 3)
- ZMIZ2 (zinc finger MIZ-type containing 2)
- SIRT5 (sirtuin 5)
- NSMCE1 (NSE1 component of SMC5/6 complex)
- LIPT1 (lipoyltransferase 1)
- SUMO2 (small ubiquitin like modifier 2)
- STX1A (syntaxin 1A)
- UBE2I (ubiquitin conjugating enzyme E2 I)
- TRIM27 (tripartite motif containing 27)
- CBX4 (chromobox 4)
- SAE1 (SUMO1 activating enzyme subunit 1)
- SUMO1P1 (SUMO1 pseudogene 1)
- SENP7 (SUMO specific peptidase 7)
- EYA1 (EYA transcriptional coactivator and phosphatase 1)
- HDAC9 (histone deacetylase 9)
- METTL21EP (methyltransferase like 21E, pseudogene)
- LOXL4 (lysyl oxidase like 4)
- EGR2 (early growth response 2)
- SUMO4 (small ubiquitin like modifier 4)
- NSMCE3 (NSE3 component of SMC5/6 complex)
- PML (PML nuclear body scaffold)
- METTL21A (methyltransferase 21A, HSPA lysine)
- P3H3 (prolyl 3-hydroxylase 3)
- NNAT (neuronatin)
- KIAA1586 (KIAA1586)
- SUMO3 (small ubiquitin like modifier 3)
- PIAS3 (protein inhibitor of activated STAT 3)
- PARK7 (Parkinsonism associated deglycase)
- EEF1AKMT3 (EEF1A lysine methyltransferase 3)
- P3H4 (prolyl 3-hydroxylase family member 4 (inactive))
- CTH (cystathionine gamma-lyase)
- MDM2 (MDM2 proto-oncogene)
- RNF113A (ring finger protein 113A)
- IVL (involucrin)
- LOXL2 (lysyl oxidase like 2)
- KAT2B (lysine acetyltransferase 2B)
- PLOD3 (procollagen-lysine,2-oxoglutarate 5-dioxygenase 3)
- VPS33B (VPS33B late endosome and lysosome associated)
- LOXL1 (lysyl oxidase like 1)
- EP300 (EP300 lysine acetyltransferase)
- SIRT1 (sirtuin 1)
- KAT5 (lysine acetyltransferase 5)
- BLOC1S1 (biogenesis of lysosomal organelles complex 1 subunit 1)
- UHRF2 (ubiquitin like with PHD and ring finger domains 2)
- PLOD2 (procollagen-lysine,2-oxoglutarate 5-dioxygenase 2)
- SMC5 (structural maintenance of chromosomes 5)
- TRIM28 (tripartite motif containing 28)
- SUMO1 (small ubiquitin like modifier 1)
- HDAC10 (histone deacetylase 10)
- ATP7A (ATPase copper transporting alpha)
- SENP5 (SUMO specific peptidase 5)
- HDAC6 (histone deacetylase 6)
- IFIH1 (interferon induced with helicase C domain 1)
- UBA2 (ubiquitin like modifier activating enzyme 2)
- NSMCE4A (NSE4A component of SMC5/6 complex)
- PLOD1 (procollagen-lysine,2-oxoglutarate 5-dioxygenase 1)
- GCSH (glycine cleavage system protein H)
- EEF1AKMT1 (EEF1A lysine methyltransferase 1)
- RNF212B (ring finger protein 212B)
- SIRT4 (sirtuin 4)
- VCPKMT (valosin containing protein lysine methyltransferase)
